Anti-intrinsic factor antibody positivity
Homo sapiens, Human Phenotype Ontology gene annotations

The presence of autoantibodies (immunoglobulins) in the blood circulation that react against intrinsic factor.

Identifier: HP:6000344
Parent terms: is a Autoimmune antibody positivity

Genes with this phenotype in their diseases (1):
- CBLIF (cobalamin binding intrinsic factor): Congenital intrinsic factor deficiency (ORPHA:332)
